# Duane retraction syndrome 2

Organism: Rattus norvegicus
Source: Alliance of Genome Resources disease annotations
Evidence codes: IEA electronic annotation

A Duane retraction syndrome that has material basis in heterozygous mutation in the CHN1 gene on chromosome 2q31.

Associated genes (1):
- Chn1 (chimerin 1): implicated via orthology, IEA based on CHN1 (Hsa)

Identifier: DOID:0061028
Synonyms: CHN1-RELATED CONDITION; Duane retraction syndrome type 2; Duane syndrome type 2; DURS2
Parent terms: is a autosomal dominant disease; is a Duane retraction syndrome
